Organism: Homo sapiens
Source: ChEA3, GTEx co-expression library
Content: the 300 genes whose expression follows the factor's most closely across GTEx samples

Co-expressed genes (300):
ZNF551, ZNF607, SMARCA4, STRBP, IQCC, ZNF793, CDCA3, LINC00665, NAA40, ZNF875, LINC02210, RECQL5, CNOT9, CLBA1, PPP1R13B, ZNF525, EYA3, KIF22, ZNF681, REPS1, ILF3, MILIP, TRRAP, TCF20, ZNF418,
ZNF606, FBF1, FBXW9, ZNF675, FZR1, AARS2, U2AF2, GINS1, DZANK1, HMGN1, TBC1D32, ZNF329, SMARCB1, CSNK1G1, ZYG11A, GTF2F1, CSTF3, CUL9, ZBTB9, LIG1, GTF3C1, TONSL, EDC3, COQ4, SYMPK,
TP53BP1, CEP72, EME2, SMG7, SETD4, RIC3, SMPD4, PTTG1, BICDL1, ANAPC7, CBX5, SPATS2, GSTO2, MBD1, TOP6BL, KHSRP, UBA1, EWSR1, CLHC1, DNAJC9-AS1, CDRT4, SMARCAD1, ZNF439, DYNC2I2, ZNF709,
CCDC183-AS1, MACROH2A2, BRD2, ZNF512B, MCM4, ZNF132, ARRDC2, HELLS, EEPD1, TYSND1, FOCAD, STX18-AS1, CFAP298, VAMP5, ZIK1, MAPKBP1, RNF40, ZNF789, MSH2, MOK, C2orf15, CEP43, CCDC24, STK33, HPS4,
TTC5, LRBA, LRRC37A3, RHNO1, CCDC138, TEX9, SESTD1, CEP250, THOP1, ZMIZ2, ABCB8, CCNE1, ORC6, CDC25A, SPTBN2, TDP1, PRR14L, NUP42, B9D1, ZNF790-AS1, DDX56, L3MBTL2, PLK4, ZNF682, GOLGA8A,
DNAL4, MOCS1, INTS7, CDCA2, MC1R, RSPH3, CAND1, SPINT2, HOOK1, QSOX2, ALOX12P2, PILRB, TRIT1, CATSPER2, GLCCI1, SPAG5, POLR1HASP, ZNF585B, PRPSAP2, TTK, RPGRIP1L, RALGAPB, CRAMP1, WDR73, RORA-AS1,
CKAP2, RMI2, PGAP2, CPAP, MEN1, GTF3C4, RECQL4, SGPP2, LRP8, TBC1D15, ATXN2L, EZH2, ZNF567, SUGP2, RAE1, KIF15, CNOT6, CDCA5, RFWD3, TEDC2, RAD54L, SRRT, FUS, IFT140, TP73,
XPO5, SART3, ANKRD54, ZNF75A, BUB1B, AP3D1, ZNF135, INTS14, PYGO2, SETD7, C17orf75, CHD8, IFT172, NSD1, CNOT1, STPG1, ANO6, MDH1B, NUF2, LIMS1, SEC24C, PPP1R37, TLE1, MIR4453HG, CCNB2,
PAQR7, PAK6, TM9SF4, SCAND3, TMEM147-AS1, NELFA, KDM2B, POLE4, ZNF140, ARHGEF6, BRIP1, LEKR1, SEC22A, RBBP4, THOC3, ZNF821, ZNF226, TSC2, AUNIP, ZDHHC13, DTL, HUWE1, NELFCD, PRRC2A, SRSF9,
DHX30, ZNF497, ADNP, IFT70B, ZNF334, SNAPC4, NSD2, ZNF233, KLF9, STK35, IRAK1BP1, ZSCAN1, DIS3L2, PASK, CAD, NUP62CL, FBXO43, YPEL2, L3MBTL1, TRAPPC3, SLX4, TMEM254, SUPT5H, SUV39H2, FANCA,
CFAP20, KLF15, ZWINT, FEZ2, SUPT16H, ZNF211, KATNIP, PABPN1, FOXO1, DPY19L2P4, PNRC1, LRRC56, WDR90, RNF130, NEK2, CSTF2, CDC45, SUGP1, PLA2G4B, MATCAP1, CDC7, RNF139-DT, ROCK2, PPP1R1A, MIS18A,
PLK1, TROAP, MMS19, STAM-DT, ATF6B, NVL, ZBED8L, RALGPS2, ZNF599, ABTB3, KIF18A, XKR6, NUP62, CDCA8, BUB1, RTL10, NEDD9, CCNF, PICALM, NSG1, RANGAP1, CLEC16A, TTC12, ZMYND19, MKS1

Transcription factor: ZNF544 (zinc finger protein 544)
